# PMC2810306-1471-2164-10-613-S2.XLS-Down In Late stage-Gene Symbol

Organism: Homo sapiens
Source: Enrichr library Rummagene signatures
Set type: gene sets mined from supplementary tables of open-access papers
Resource: https://rummagene.com/

Labelled down (54):
- ABCB11 (ATP binding cassette subfamily B member 11)
- AFF3 (ALF transcription elongation factor 3)
- ALPK1 (alpha kinase 1)
- AOPEP (aminopeptidase O (putative))
- ARHGEF7 (Rho guanine nucleotide exchange factor 7)
- ATN1 (atrophin 1)
- ATP10A (ATPase phospholipid transporting 10A (putative))
- CD99L2 (CD99 molecule like 2)
- CDC14A (cell division cycle 14A)
- CDS2 (CDP-diacylglycerol synthase 2)
- CFDP1 (chromatin remodeling protein CFDP1)
- CNPY2 (canopy FGF signaling regulator 2)
- COG8 (component of oligomeric golgi complex 8)
- CTBP2 (C-terminal binding protein 2)
- DNAH6 (dynein axonemal heavy chain 6)
- FARP1 (FERM, ARH/RhoGEF and pleckstrin domain protein 1)
- FNBP1 (formin binding protein 1)
- GNB5 (G protein subunit beta 5)
- GREB1 (growth regulating estrogen receptor binding 1)
- GTF2IRD2 (GTF2I repeat domain containing 2)
- GTF2IRD2B (GTF2I repeat domain containing 2B)
- H6PD (hexose-6-phosphate dehydrogenase/glucose 1-dehydrogenase)
- HDAC3 (histone deacetylase 3)
- HIC2 (HIC ZBTB transcriptional repressor 2)
- HLCS (holocarboxylase synthetase)
- KBTBD7 (kelch repeat and BTB domain containing 7)
- KIF21A (kinesin family member 21A)
- KLC1 (kinesin light chain 1)
- LSM11 (LSM11, U7 small nuclear RNA associated)
- LZTFL1 (leucine zipper transcription factor like 1)
- MAP3K20 (mitogen-activated protein kinase kinase kinase 20)
- MCCC2 (methylcrotonyl-CoA carboxylase subunit 2)
- MIEF2 (mitochondrial elongation factor 2)
- NPTN (neuroplastin)
- NUCKS1 (nuclear casein kinase and cyclin dependent kinase substrate 1)
- OCIAD1 (OCIA domain containing 1)
- PCM1 (pericentriolar material 1)
- PLEKHA5 (pleckstrin homology domain containing A5)
- POLR3E (RNA polymerase III subunit E)
- PRKCE (protein kinase C epsilon)
- RBM24 (RNA binding motif protein 24)
- RMDN2 (regulator of microtubule dynamics 2)
- RNF115 (ring finger protein 115)
- RPL27A (ribosomal protein L27a)
- SVIL (supervillin)
- TJP1 (tight junction protein 1)
- TMEM101 (transmembrane protein 101)
- TPM3 (tropomyosin 3)
- VPS13D (vacuolar protein sorting 13 homolog D)
- WDR4 (WDR4 tRNA N7-guanosine methyltransferase non-catalytic subunit)
- ZNF160 (zinc finger protein 160)
- ZNF207 (zinc finger protein 207)
- ZNF347 (zinc finger protein 347)
- ZNF665 (zinc finger protein 665)

Study: PMC2810306
